Transcription factor: OVOL1 (ovo like transcriptional repressor 1)
Species: Homo sapiens
Database: ChEA3 tissue library, urinary
Content: genes co-expressed with the factor in samples of this tissue

Co-expressed genes (300):
ELF3, EPN3, TJP3, CDH1, TMEM184A, MYH14, FOXQ1, RHBDL2, KRT19, CDC42BPG, BICDL2, KRT87P, RAB25, RBBP8NL, SMIM22, DTX4, NHSL3, TACSTD2, SPINT1, SACK1H, ADAD2, VIPR1, ARHGAP23, S100P, ESRP2,
SH3BP1, FAM110A, ARHGAP27, PLEKHA7, EVPL, GJB4, IQANK1, SSH3, ATP2C2, PRSS22, C1orf116, PROM2, CAPN1, CLDN4, MROH1, PTK6, TNFRSF21, GATA3, CDC50B, MAPK13, SRC, RAB43, PRR15, CNKSR1, FOXA1,
CBLC, PIK3C2B, INAVA, GRHL2, HCAR2, MAL2, RARG, FXYD3, ERBB3, SERINC2, WNT7B, VGLL1, TMC4, TOM1L2, JUP, TINCR, CARD11, THEM6, FAM174B, B3GNT3, NECTIN1, CAPN5, CORO2A, SLC29A3, TNFAIP2,
ALDH3B1, IRF6, SRMS, ESRP1, GCOM1, FGD3, B3GALT4, RIPK4, RNF223, ZNRF1, UNC93B1, ITPRIPL2, UPK3B, PPP2R2B, HS3ST1, VSIG2, KLF5, ATP8B1, SMURF1, SDC1, C6orf132, RP11-96C23.11, IL9R, VILL, CLIC3,
NPAS2, LRATD1, GPR78, CLDN23, ZNF816, TMC6, TTC22, UPK1A, DGAT2, FUT3, SNCG, ZFP41, BCAS1, IRAG2, TNK1, ADIRF, HCAR3, AP1G2, FGFR3, RAPGEFL1, RXRA, ZDHHC20, TRPV6, CYP4F29P, WNT10A,
MMEL1, ST3GAL4, ATOSA, MSX2, ITPKC, LAD1, ACSL5, TMBIM1, TMEM63A, BLCAP, AC093162.5, FBXW10B, ICA1, DUOX1, MST1R, OVOL2, MISP, EPS8L1, EDARADD, AC006116.20, SOWAHB, UPK1B, CAB39L, STK24, PPL,
TRIOBP, ABHD11, CYP4F12, LGALS9, TMEM102, TBC1D3B, LRRC1, ANXA11, HOXA1, VSIG10, TRIM31, GAN, DIPK2A, CYP4F35P, TFAP2C, SREBF1, ADGRF1, PCDH1, GRHL3, LGALS9C, ANKRD65, PCED1CP, RP11-757F18.3, PLCD1, PGCKA1,
CAMK2G, PLCD3, AC012501.3, TRIM29, RAI1, IL20RA, SLC39A11, RAET1G, MTUS2, DDR1, GUCY2C, C6orf47, ALOX5, MYCL, KRT7, TEKT5, TRAK1, SLC7A4, CYSRT1, CRYBG2, MOB3C, SIK1, ENTPD3, DGAT1, KDF1,
ID1, OSBPL2, VPS37B, LPCAT4, ZBTB7C, FAM110C, MICAL2, IGHE, SERINC5, ZNF385A, NECTIN4, GMIP, PLEKHN1, LSR, EMP2, LAMA5, MLYCD, ZNF137P, PKP3, BCAN, PLEKHG6, SNX33, CHMP4C, BMP3, RAP2B,
TJP2, SPINT2, OVCH2, CSPG4P10, RAB15, FDPSP7, DUX4L50, FSTL4, KIF28P, MPRIP, STS, IDH1, BMS1P3, MPZL2, DUOXA1, ARHGAP32, ZNF816-ZNF321P, DUSP5, CLDN7, GNA15, RP11-274B21.12, STN1, RP11-146B14.1, NAPRT, TRIM17,
BNIP5, CTNND1, HID1, SYTL1, CSTB, ZNF600, LPAR5, CCDC33, ALDH3B2, FOSL2, RP11-19N8.2, POF1B, PDXDC1, QSOX1, PWWP2B, KCNN4, PLIN4, ST14, KCTD11, EVPLL, CTD-2331H12.5, GJD3, PDPK1, MBOAT7, MEAK7,
RP11-81M19.3, AC002429.5, EPB41L1, OR2A7, CUL9, RP11-515E23.1, ARAP2, ZNF468, KRT17P1, TMEM238L, PCED1B, AGR2, KLF3, MAPKBP1, BDKRB2, ZBTB45P1, RP11-1166P10.1, ZNF750, SGPL1, CYP4F23P, TMEM62, UPK2, AP5B1, MALL, USP3
